Organism: Homo sapiens
Source: Enrichr library Rummagene signatures
Set type: gene sets mined from supplementary tables of open-access papers
Resource: https://rummagene.com/

Labelled up (36):
- PSMD12 (proteasome 26S subunit, non-ATPase 12)
- SLC43A3 (solute carrier family 43 member 3)
- ZDHHC5 (zDHHC palmitoyltransferase 5)
- PSMD13 (proteasome 26S subunit, non-ATPase 13)
- FAM47B (family with sequence similarity 47 member B)
- NUP153 (nucleoporin 153)
- ZNF654 (zinc finger protein 654)
- UBQLN4 (ubiquilin 4)
- HDLBP (high density lipoprotein binding protein)
- TRPM3 (transient receptor potential cation channel subfamily M member 3)
- GPBAR1 (G protein-coupled bile acid receptor 1)
- SRSF1 (serine and arginine rich splicing factor 1)
- PSMD1 (proteasome 26S subunit, non-ATPase 1)
- NKX2-8 (NK2 homeobox 8)
- SLC9D1 (solute carrier family 9 member D1)
- SPATA9 (spermatogenesis associated 9)
- FOXJ1 (forkhead box J1)
- IRF5 (interferon regulatory factor 5)
- RNF25 (ring finger protein 25)
- MED8 (mediator complex subunit 8)
- ZBTB16 (zinc finger and BTB domain containing 16)
- SMG1 (SMG1 nonsense mediated mRNA decay associated PI3K related kinase)
- RNF150 (ring finger protein 150)
- GATA6 (GATA binding protein 6)
- PSMD3 (proteasome 26S subunit, non-ATPase 3)
- GNB1 (G protein subunit beta 1)
- ZNF280C (zinc finger protein 280C)
- FAM47DP (family with sequence similarity 47 member D, pseudogene)
- FAM47C (family with sequence similarity 47 member C)
- BEND2 (BEN domain containing 2)
- SCHIP1 (schwannomin interacting protein 1)
- UBE2Q2 (ubiquitin conjugating enzyme E2 Q2)
- FAM47A (family with sequence similarity 47 member A)
- KIRREL3 (kirre like nephrin family adhesion molecule 3)
- UBL7 (ubiquitin like 7)
- SCAMP4 (secretory carrier membrane protein 4)

Set: PMC3372477-pone.0038097.s005.xlsx-Sheet1-Up Hits
Study: PMC3372477
